Xanthine dehydrogenase/aldehyde oxidase family
Homo sapiens, HGNC gene groups

AOX1 and XDH are classified as molybdo-flavoenzymes, since they require FAD besides Moco to oxidize their substrates. The primary structure of AOX1 and XDH is very similar and the catalytically active form of both types of enzymes is a homodimer consisting of two 150 kDa subunits. The monomeric subunit of both AOX1 and XDH is divided into three distinct regions: an amino-terminal 25-kDa domain containing two non-identical 2Fe/2S redox centers, a central 40-kDa domain where the FAD-binding site is located and a carboxy-terminal 85-kDa domain consisting of the Moco-binding site mapping close to the substrate pocket. XDH and AOX1 differ in their substrate specificity. XDH acts preferentially on the two purines, hypoxanthine and xanthine, oxidizing them to xanthine and uric acid, respectively. XDH is a key enzyme in the catabolism of purines. In contrast, the physiological role of human AOX1 is still a matter of debate but the substrate specificity is much broader and AOX1 is known to play an important role in the metabolism of drugs and other xenobiotics. References: PMID:26920149, PMID:32144208.

Identifier: HGNC group 3505

Members (4):
AOX2P, AOX1, XDH, AOX3P
